Organism: Homo sapiens
Source: Harmonizome dataset Reactome Pathways 2024
Set type: pathway
Association: protein-pathway associations from curated pathways
Measurement: association by literature curation

Genes (94):
ABI1 ABI2 ABL2 ABR AMIGO2 ARAP2 ARAP3 ARHGAP1 ARHGAP15 ARHGAP17 ARHGAP21 ARHGAP26 ARHGAP32 ARHGAP35 ARHGAP39 ARHGAP42 ARHGAP5 ARHGAP6 ARHGDIB BAIAP2 BAIAP2L1 BCR BRK1 CAV1 CDC42
CDC42EP1 CYBA CYBB CYFIP1 DEPDC1B DIAPH3 DOCK10 DSG2 EMD EPHA2 ERBIN ESYT1 FERMT2 GARRE1 GIT1 GIT2 IL32 ITGB1 JAG1 LAMTOR1 LBR LEMD3 LMAN1 MCAM MCF2
MPP7 NCF1 NCF2 NCF4 NCKAP1 NCKAP1L NHS NOX1 NOX3 NOXA1 NOXO1 OCRL OPHN1 PAK1 PAK2 PAK4 PGRMC2 PIK3R1 PIK3R2 PREX1 RAB7A RAC3 RACGAP1 RAPGEF1 SLC1A5
SLITRK3 SLITRK5 SNAP23 SRGAP2 STBD1 SWAP70 SYDE1 TAOK3 TFRC TIAM1 TMPO TRIO VAMP3 VANGL1 VAV2 VRK2 WASF1 WASF2 YKT6

Gene set: RAC3 GTPase cycle
Link: https://reactome.org/PathwayBrowser/#/R-HSA-9013423
